Phenotype: resistance to chemicals: normal (itraconazole)
Species: Candida albicans SC5314
Database: Candida Genome Database phenotype annotations
Parent terms: is a resistance to chemicals: normal

Genes whose perturbation gives this phenotype (1):
- MDR1 (Mdr1p): null, homozygous diploid, classical genetics PMID:8891134
